Organism: Candida tropicalis MYA-3404
Source: Gene Ontology annotations
Aspect: molecular function
Evidence codes: IEA electronic annotation

Genes annotated directly (1):
- HMG1: enables, IEA

GO term: hydroxymethylglutaryl-CoA reductase (NADPH) activity
Catalysis of the reaction: (R)-mevalonate + CoA + 2 NADP+ = (S)-3-hydroxy-3-methylglutaryl-CoA + 2 H+ + 2 NADPH.
Identifier: GO:0004420
Parent terms: is a oxidoreductase activity, acting on the CH-OH group of donors, NAD or NADP as acceptor
